Organism: Homo sapiens
Source: Harmonizome dataset GO Biological Process Annotations 2015
Set type: biological process

Genes (29):
ALPL, MMP16, CSGALNACT1, MMP14, GNAS, DLX5, BPNT2, MEF2C, SCX, BMP4, FGF18, INPPL1, MEF2D, NAB2, PEX7, HSPG2, MMP13, SIK3, COL10A1, COL13A1, NAB1, TEK, COL1A1, PTHLH, PHOSPHO1,
COL2A1, BMP6, RUNX2, FGFR3

Set: endochondral ossification
Replacement ossification wherein bone tissue replaces cartilage. (Gene Ontology, GO_0001958)
Link: http://amigo.geneontology.org/amigo/term/GO:0001958
